GO term: arginine:ornithine antiporter activity
Species: Rattus norvegicus
Database: Gene Ontology annotations
Description: Catalysis of the reaction: arginine(out) + ornithine(in) = arginine(in) + ornithine(out).
Identifier: GO:0043858
Synonyms: arginine-ornithine antiporter activity; arginine/ornithine antiporter activity
Parent terms: is a amino acid transmembrane transporter activity; is a antiporter activity; is a carboxylic acid transmembrane transporter activity
Aspect: molecular function
Evidence codes: ISO sequence orthology; ISS sequence or structural similarity

Genes annotated directly (2):
- Slc25a29 (solute carrier family 25 member 29): enables, ISS; ISO
- Slc25a15 (solute carrier family 25 member 15): enables, ISS; ISO
